# Ethylmalonic Encephalopathy

Organism: Rattus norvegicus
Source: PathWhiz, Enrichment Map gene sets
Note: members projected from human orthologs

Genes (14):
- Echs1 (enoyl-CoA hydratase, short chain 1)
- Hadha (hydroxyacyl-CoA dehydrogenase trifunctional multienzyme complex subunit alpha)
- Gcdh (glutaryl-CoA dehydrogenase)
- Acads (acyl-CoA dehydrogenase short chain)
- Hadhb (hydroxyacyl-CoA dehydrogenase trifunctional multienzyme complex subunit beta)
- Acadvl (acyl-CoA dehydrogenase, very long chain)
- Acsl1 (acyl-CoA synthetase long-chain family member 1)
- Acat1 (acetyl-CoA acetyltransferase 1)
- Acadsb (acyl-CoA dehydrogenase, short/branched chain)
- Cpt1a (carnitine palmitoyltransferase 1A)
- Acadm (acyl-CoA dehydrogenase medium chain)
- Acaa2 (acetyl-CoA acyltransferase 2)
- Cpt2 (carnitine palmitoyltransferase 2)
- Acadl (acyl-CoA dehydrogenase, long chain)

Identifier: PW000106
